metanephric epithelium development (GO:0072207)
Mus musculus, miEAA, GO Annotations indirect mature

microRNAs (12):
- mmu-miR-129-5p
- mmu-miR-155-5p
- mmu-miR-17-5p
- mmu-miR-1962
- mmu-miR-20a-5p
- mmu-miR-335-3p
- mmu-miR-344g-3p
- mmu-miR-3470a
- mmu-miR-485-5p
- mmu-miR-760-3p
- mmu-miR-7b-5p
- mmu-miR-879-5p
